SGK1 (serum/glucocorticoid regulated kinase 1)
Homo sapiens, KEA3, STRING.bind library

Content: physical partners from STRING

Interacting proteins (25):
- A1BG-AS1 (A1BG antisense RNA 1)
- AIF1 (allograft inflammatory factor 1)
- LANCL2 (LanC like glutathione S-transferase 2)
- NDRG1 (N-myc downstream regulated 1)
- NEDD4 (NEDD4 E3 ubiquitin protein ligase)
- NEDD4L (NEDD4 like E3 ubiquitin protein ligase)
- NHERF2 (NHERF family PDZ scaffold protein 2)
- PARVA (parvin alpha)
- POLR2A (RNA polymerase II subunit A)
- PRKAA1 (protein kinase AMP-activated catalytic subunit alpha 1)
- PRKAA2 (protein kinase AMP-activated catalytic subunit alpha 2)
- PRKACA (protein kinase cAMP-activated catalytic subunit alpha)
- PRKACB (protein kinase cAMP-activated catalytic subunit beta)
- PRKACG (protein kinase cAMP-activated catalytic subunit gamma)
- PRKX (protein kinase cAMP-dependent X-linked catalytic subunit)
- RAF1 (Raf-1 proto-oncogene, serine/threonine kinase)
- RPS6KC1 (ribosomal protein S6 kinase C1)
- SCN5A (sodium voltage-gated channel alpha subunit 5)
- SGK2 (serum/glucocorticoid regulated kinase 2)
- TSC22D1 (TSC22 domain family member 1)
- TSC22D2 (TSC22 domain family member 2)
- TSC22D3 (TSC22 domain family member 3)
- TSC22D4 (TSC22 domain family member 4)
- WNK4 (WNK lysine deficient protein kinase 4)
- WWP1 (WW domain containing E3 ubiquitin protein ligase 1)
